GO term: posterior lateral line neuromast hair cell development
Species: Xenopus tropicalis
Database: Gene Ontology annotations
Description: The process whose specific outcome is the progression of a posterior lateral line neuromast hair cell over time, from its formation to the mature structure. A neuromast hair cell is a hair cell that acts as a sensory receptor of the neuromast; it is morphologically polarized as a result of the relative position of the single kinocilium and the clusters of stereocilia on its apical surface. Cell development does not include the steps involved in committing a cell to a specific fate.
Identifier: GO:0035677
Parent terms: is a neuromast hair cell development; part of posterior lateral line neuromast hair cell differentiation
Aspect: biological process
Evidence codes: IBA biological aspect of ancestor

Genes annotated directly (1):
- tmem132e (transmembrane protein 132E): involved in, IBA
